Organism: Mus musculus
Source: CellMarker 2.0
Tissue: Intestinal crypt
Condition: Intestinal tumour

Marker genes (1):
- Ano2 (anoctamin 2): experiment (PMID 32322056)

Cell type: Cajal cell, Intestinal crypt, Intestinal tumour
Papers: Paracrine orchestration of intestinal tumorigenesis by a mesenchymal niche. Nature 2020 (PMID 32322056)
